Organism: Candida albicans SC5314
Source: Candida Genome Database phenotype annotations

Genes whose perturbation gives this phenotype (14):
- TOR1 (phosphatidylinositol kinase-related protein kinase): null, heterozygous diploid, classical genetics PMID:11600372
- DDR48 (DNA damage-responsive protein 48): null, homozygous diploid, classical genetics, at 37 deg PMID:22523369
- HAP31 (Hap31p): null, homozygous diploid, systematic mutation set, strongly resistant PMID:20041210
- GAT1 (Gat1p): null, homozygous diploid, systematic mutation set, strongly resistant PMID:20041210; null, homozygous diploid, classical genetics PMID:17950010
- MDS3 (Mds3p): null, homozygous diploid, classical genetics, Spider medium, mutant displays resistance on nutrient poor medium but not on rich medium PMID:20457806
- SIT4 (type 2A-related serine/threonine-protein phosphatase): null, homozygous diploid, classical genetics, YPD or Spider media PMID:20457806
- STP1 (Stp1p): null, homozygous diploid, systematic mutation set, strongly resistant PMID:20041210
- BMH1 (14-3-3 family protein): repressible, heterozygous diploid, classical genetics PMID:15184577
- RBP1 (peptidylprolyl isomerase): null, homozygous diploid, classical genetics PMID:11600372
- HAP5 (Hap5p): null, homozygous diploid, systematic mutation set, strongly resistant PMID:20041210
- HAP2 (Hap2p): null, homozygous diploid, systematic mutation set, strongly resistant PMID:20041210
- SKO1 (Sko1p): null, homozygous diploid, systematic mutation set, strongly resistant PMID:20041210
- RTG1 (Rtg1p): null, homozygous diploid, systematic mutation set, strongly resistant PMID:20041210
- GLN3 (nitrogen-responsive transcriptional regulator): null, homozygous diploid, classical genetics PMID:17950010; null, homozygous diploid, systematic mutation set, strongly resistant PMID:20041210

Phenotype: resistance to chemicals: increased (rapamycin)
Parent terms: is a resistance to chemicals: increased
